LYNX1 (Homo sapiens): relations recorded in curated interaction databases

LYNX1 interacts with CASP6 (IntAct) [PMID 32814053]; CHRNA3 (IntAct) [PMID 27460145, 27485575]; CHRNA4 (IntAct) [PMID 27460145, 27485575]; CHRNA5 (IntAct) [PMID 27460145, 27485575]; CHRNA6 (IntAct) [PMID 27460145, 27485575]; CHRNA7 (IntAct) [PMID 27460145, 27485575]; CHRNB2 (IntAct) [PMID 27460145, 27485575]; CHRNB4 (IntAct) [PMID 27460145, 27485575]; COQ8A (IntAct) [PMID 32814053]; FGFR3 (IntAct) [PMID 32814053]; FOLH1 (IntAct) [PMID 27460145]; FOLR1 (IntAct) [PMID 27460145]; FOLR2 (IntAct) [PMID 27460145]; GSN (IntAct) [PMID 32814053]; HECW2 (BioGRID) [PMID 24163370]; LAMP2 (IntAct) [PMID 32814053]; TRIM55 (BioGRID) [PMID 31391242]; TRIM63 (IntAct/BioGRID) [PMID 31391242].